Organism: Xenopus laevis
Source: Gene Ontology annotations
Aspect: biological process
Evidence codes: IDA direct assay; IEA electronic annotation; IMP mutant phenotype; ISS sequence or structural similarity

Genes annotated directly (3):
- hmces.L (5-hydroxymethylcytosine binding, ES cell specific L homeolog): acts upstream of or within, IEA; ISS
- sprtn.S (SprT-like N-terminal domain S homeolog): acts upstream of or within, IMP PMID:30595436; IDA PMID:35534579; IDA PMID:36608669
- traip.L (TRAF interacting protein L homeolog): acts upstream of or within, IMP PMID:30595436

GO term: protein-DNA covalent cross-linking repair
The removal of covalent cross-link between DNA and a protein.
Identifier: GO:0106300
Synonyms: resolution of protein-DNA covalent cross-linking
Parent terms: is a DNA repair
